PD232507
Homo sapiens, Probes & Drugs

Targets (6):
- LMNA (lamin A/C): biochemical pActivity 4.95
- NPC1 (NPC intracellular cholesterol transporter 1): biochemical pActivity 5.6
- RAB9A (RAB9A, member RAS oncogene family): biochemical pActivity 5.85
- RECQL (RecQ like helicase): biochemical pActivity 5.35
- RORC (RAR related orphan receptor C): biochemical pActivity 4.45
- SMN1 (survival of motor neuron 1, telomeric): biochemical pActivity 5.5
